osteoporosis-pseudoglioma syndrome
Xenopus tropicalis, Alliance of Genome Resources disease annotations

A syndrome characterized by congenital or infancy-onset blindness, very low bone mass, decreased trabecular bone volume, severe juvenile-onset osteoporosis and spontaneous fractures, pseudoglioma, microphthalmia that has material basis in homozygous or compound heterozygous mutation in the LRP5 gene on chromosome 11q13.

Identifier: DOID:0060849
Synonyms: ocular form of osteogenesis imperfecta; OPPG; OPS; osteogenesis imperfecta, ocular form; osteoporosis with pseudoglioma; pseudoglioma with bone fragility
Parent terms: is a autosomal recessive disease; is a osteogenesis imperfecta; is a syndrome
Evidence codes: IEA electronic annotation

Associated genes (1):
- lrp5 (LDL receptor related protein 5): implicated via orthology, IEA based on LRP5 (Hsa), Lrp5 (Mmu)
